Organism: Homo sapiens
Source: Enrichr library Human Phenotype Ontology
Set type: genes associated with a phenotype
Resource: http://www.human-phenotype-ontology.org/

Genes (9):
- SDHD (succinate dehydrogenase complex subunit D)
- RET (ret proto-oncogene)
- SDHB (succinate dehydrogenase complex iron sulfur subunit B)
- KIF1B (kinesin family member 1B)
- PRKAR1A (protein kinase cAMP-dependent type I regulatory subunit alpha)
- NF1 (neurofibromin 1)
- VHL (von Hippel-Lindau tumor suppressor)
- SDHAF2 (succinate dehydrogenase complex assembly factor 2)
- SDHC (succinate dehydrogenase complex subunit C)

Gene set: Neuroendocrine neoplasm (HP:0100634)
